# Enteric glia cells

Organism: Homo sapiens
Source: PanglaoDB
Organ: GI tract
Germ layer: Endoderm

Canonical markers (8):
ALDH1A3, FOXD3, GFAP, GFRA3, NOS2, S100B, SLC18A2, SOX10

Other markers (9):
- ALDH1A1 (aldehyde dehydrogenase 1 family member A1)
- CXCL14 (C-X-C motif chemokine ligand 14)
- DHRS3 (dehydrogenase/reductase 3)
- DKK3 (dickkopf Wnt signaling pathway inhibitor 3)
- INTS6 (integrator complex subunit 6)
- L1CAM (L1 cell adhesion molecule)
- LGI4 (leucine rich repeat LGI family member 4)
- MPZ (myelin protein zero)
- RGS16 (regulator of G protein signaling 16)
